Set: hsa-miR-4436a
Species: Homo sapiens
Database: Harmonizome dataset TargetScan Predicted Nonconserved microRNA Targets
Link: http://www.targetscan.org/cgi-bin/targetscan/vert_70/targetscan.cgi?mirg=hsa-miR-4436a
Set type: microRNA
Association: target gene-microRNA associations predicted using nonconserved miRNA seed sequences
Measurement: association by computational motif search

Genes (447):
MPPED1, DND1, PLEKHG7, UNC45B, PPP6C, MAP9, DOP1A, MYC, IRAK1BP1, CCDC42, ADGRD1, BMP2K, FCRL2, CHAC2, RFC3, TLCD4, SMC6, SPINK5, DUSP19, NXF1, VPS35L, RRH, MTPN, LUZP6, RRAGD,
SUCLG1, PNLDC1, SIRAL1, TXNDC17, RAB6C, PLAG1, FXYD3, DNAJC28, TMEM178A, VSTM4, KLK13, LPAR5, CD5, KRT6B, TESMIN, CCDC25, UBL3, ZDBF2, NEDD9, C22orf46P, MAP3K15, FAM153CP, ULBP2, ADGRF4, NHEJ1,
CDV3, PGM3, TSPAN17, SUSD4, BST1, CBR1, EIF3L, BCL11B, EFNA1, NDUFAF4, TMEM121B, SLC18B1, UBE2NL, TNFRSF12A, KRTAP5-3, KRTAP5-8, H2BC18, ANGPT2, CHD3, PATE3, KCNS1, CRTAC1, KLHL31, AQP6, HHLA1,
RCBTB2, PRORP, ETNK2, GSTM5, RALGAPA2, ZFY, RCC1, ZNF501, TOM1L1, DDX55, MAPRE1, LOC253044, ABCC2, NRG2, HMGCLL1, LINC02693, OTULIN, KCNA5, OLFML3, ZNF440, GUCY2C, STX11, INPP4A, ADGRL4, BAGE2,
BAGE3, NCR3, ITGB3, GLB1L2, KDM8, PACSIN2, UCMA, CASP3, GCFC2, KPRP, LRRC17, PEF1, LINC02902, ENO2, GSTM2, SLC15A2, CC2D1B, SPCS2, DTNA, METTL25, TMEM216, OR51E1, ASXL3, RIN2, PPP1R3D,
CDC25B, MSL3, IL11, IRF9, PKD2, ZC3H10, XK, FICD, CPPED1, MORC3, TSLP, MAGEF1, VPS29, LZIC, ARHGAP20, MYO18A, CTSO, SOBP, USP6NL, CHCHD4, VPS52, HSPA13, ARHGEF15, CDK2AP2, BAGE5,
STX4, TMEM92, CD79B, STX3, BAGE4, POLR3K, CSMD3, SUSD2, ITGA6, KCNJ2, VAV3, KIF4A, THRAP3, KIF4B, WWC2, MEAK7, SLC16A12, ZNF385C, SLC9A6, CCDC116, NR3C1, HKDC1, MSANTD3-TMEFF1, AEN, PTP4A3,
MBTPS2, MLLT3, CFAP43, SEMA4D, NEK9, FCGR2B, DCBLD2, LYSMD3, MTMR4, PRDM6, TMEFF1, TRPM3, PNMA8A, CNPY3, PLPBP, ARHGEF9, ARL15, SLC24A4, RB1CC1, SCARB2, FOXD4L3, CASP10, CSMD2, CRPPA, MAPKAPK2,
CDKN2A, FOXD4L6, CPLX3, FARP2, RLIG1, NDRG2, ZNF517, PTGER3, PAIP2B, MORF4L2, RFPL2, LRRC59, HMGN4, PDE4DIP, C11orf86, RCC1L, CIAPIN1, PEG3, GGA2, MESD, LHX1, PCTP, PCDH15, ERGIC1, SLF1,
ESYT1, RELA, PALS1, EMB, MFF, LRRTM2, ZNF212, CTNND1, TEX35, MYCL, SLC39A3, UTS2B, MOXD1, RAB6D, DTYMK, TMEM43, ACVR1C, CSGALNACT2, PRF1, RAD50, CAV1, PYCR1, LCMT2, DSN1, CPSF4,
ZDHHC9, SART3, LY75, IPCEF1, ITPRID1, JPH2, ARHGAP33, CD9, AGTR1, GNAI1, ITGA2, LDOC1, KIF21B, ZBTB40, SNRK, COQ9, GAS7, VPS4B, CHSY3, FBXO34, DNAJC16, NUP35, NCCRP1, MAGEC2, TPSAB1,
IHO1, USP3, HNRNPDL, SYT6, ZNF185, MYH4, TMEM42, RHEB, MYO9A, TRIB2, ANGEL2, CXorf38, DLGAP1, RETSAT, TENT5A, PPARA, DLG3, PAK6, KCNJ15, SH3BGRL3, PPME1, ALS2, TYW5, SOD2, TSPYL4,
RSKR, TPSB2, FAM228B, KIF21A, FGFR4, MAPKAP1, ZNF623, LUC7L, TGIF2, KIDINS220, CEP85, ACTA2, SCNN1B, MSX1, SRPRA, GATAD1, FCGR2A, MIR646HG, MAOA, RHOBTB3, SLITRK2, KCNA3, CDCA4, MPZL2, DGKI,
FUS, KRTAP4-6, UFM1, IRAK2, NBPF3, GLRA2, CD164L2, TMEM25, DEUP1, ATOH7, DIDO1, ZNF536, FREM1, SUPT7L, TAFA2, RNMT, ZSWIM5, UNC119B, GIT2, TCHP, LBR, SF3A1, SP100, FARSA, DRP2,
PRC1, SRGAP2, PACS1, WRN, KPTN, ZBED4, TBC1D10B, CRTC3, FAM32A, AKR1B15, CYP11B1, ZNF169, PTOV1, HYLS1, FSIP1, HECA, CMTM4, MAP3K3, KLF10, GRM2, MAT2B, MEIG1, SLC39A8, NAA40, ITGB1,
NALF1, ABCD3, TRPM8, TNKS2, BEND4, TTC14, MAFB, IGSF9B, SRD5A3, LSM12, HMGB3, HIBADH, TAGLN, ATP6V1C1, ATP6V1G1, HSD3B7, NGDN, RGS12, ZNF492, IRGQ, HPRT1, DTWD1, NTRK2, SF3B3, ZIC3,
MMP8, BORCS8, TPD52, KCNK5, TM9SF1, CLSTN3, FGF19, FCRLA, TRMT5, UBP1, ZNF770, AMIGO2, RBBP4, PLEKHA5, ACRV1, NRARP, OPRK1, MTRF1L, ABHD14A, ZC3H11A, FLVCR1, SDR39U1, BRCA1, SMAD5, ADPRHL1,
CCDC174, PIP5K1C, UBXN2B, CD68, PCSK6, MIGA2, KCNJ1, RBM12B, INPP1, NSF, GUF1, SLC5A12, GYG2, PRKCI, ZNF219, BCL2L2, TSPAN12, CRB2, CPNE3, ANO9, KRT13, SYTL5
